# Phospholipases

Organism: Homo sapiens
Source: HGNC gene groups

A phospholipase is an enzyme that hydrolyzes phospholipids into fatty acids and other lipophilic substances. There are four major classes, termed A, B, C and D, distinguished by the type of reaction which they catalyze:   Phospholipase A   Phospholipase A1 - cleaves the SN-1 acyl chain.  Phospholipase A2 - cleaves the SN-2 acyl chain, releasing arachidonic acid.    Phospholipase B - cleaves both SN-1 and SN-2 acyl chains ; this enzyme is also known as a lysophospholipase.  Phospholipase C - cleaves before the phosphate, releasing diacylglycerol and a phosphate-containing head group. Phospholipase Cs play a central role in signal transduction, releasing the second messenger inositol triphosphate.  Phospholipase D - cleaves after the phosphate, releasing phosphatidic acid and an alcohol.   Types C and D are considered phosphodiesterases.  Phospholipase A2 acts on the intact lecithin molecule and hydrolyses the fatty acid esterified to the second carbon atom. The resulting products are lysolecithin and a fatty acid. Phospholipase A2 is an enzyme present in the venom of bees and viper snakes. References: PMID:25543670.

Members (42):
PLA1A PLA2G10 PLA2G12A PLA2G12B PLA2G15 PLA2G1B PLA2G2A PLA2G2C PLA2G2D PLA2G2E PLA2G2F PLA2G3 PLA2G4A PLA2G4B PLA2G4C PLA2G4D PLA2G4E PLA2G4F PLA2G5 PLA2G6 PLA2G7 PLAAT3 PLB1 PLCB1 PLCB2
PLCB3 PLCB4 PLCD1 PLCD3 PLCD4 PLCE1 PLCG1 PLCG2 PLCH1 PLCH2 PLCZ1 PLD1 PLD2 PLD3 PLD4 PLD5 PLD6

Identifier: HGNC group 467
